# negative regulation of hypoxia-induced intrinsic apoptotic signaling pathway (GO:1903298)

Organism: Homo sapiens
Source: miEAA, GO Annotations indirect mature

microRNAs (138):
hsa-miR-485-5p, hsa-miR-589-3p, hsa-miR-3188, hsa-miR-3184-5p, hsa-miR-548aw, hsa-miR-423-5p, hsa-miR-17-5p, hsa-miR-6884-5p, hsa-miR-4651, hsa-miR-6798-5p, hsa-miR-6733-5p, hsa-miR-3681-3p, hsa-miR-6765-5p, hsa-miR-125a-5p, hsa-miR-548x-5p, hsa-miR-19b-3p, hsa-miR-6127, hsa-miR-3160-3p, hsa-miR-548g-5p, hsa-miR-8067, hsa-miR-379-5p, hsa-miR-3126-5p, hsa-miR-4478, hsa-miR-708-3p, hsa-miR-4424,
hsa-miR-511-5p, hsa-miR-608, hsa-miR-4536-5p, hsa-miR-450a-1-3p, hsa-miR-744-5p, hsa-miR-551b-5p, hsa-miR-195-5p, hsa-miR-1914-3p, hsa-miR-4428, hsa-miR-1468-3p, hsa-miR-16-5p, hsa-miR-3202, hsa-miR-6745, hsa-miR-6739-5p, hsa-miR-548f-5p, hsa-miR-193a-3p, hsa-miR-484, hsa-miR-3190-3p, hsa-miR-766-3p, hsa-miR-6075, hsa-miR-4433a-5p, hsa-miR-27b-3p, hsa-miR-193b-3p, hsa-miR-6732-5p, hsa-miR-93-5p,
hsa-miR-4645-3p, hsa-miR-3660, hsa-miR-204-5p, hsa-miR-19a-3p, hsa-miR-6875-5p, hsa-miR-6754-3p, hsa-miR-4526, hsa-miR-6834-5p, hsa-miR-92a-3p, hsa-miR-183-5p, hsa-miR-216a-3p, hsa-miR-15a-5p, hsa-miR-8077, hsa-miR-6130, hsa-miR-155-5p, hsa-miR-615-3p, hsa-miR-222-3p, hsa-miR-93-3p, hsa-miR-6508-5p, hsa-miR-6782-5p, hsa-miR-4293, hsa-miR-15b-5p, hsa-miR-3975, hsa-miR-5093, hsa-miR-4796-3p,
hsa-miR-3649, hsa-miR-6832-5p, hsa-miR-873-5p, hsa-miR-651-3p, hsa-miR-128-3p, hsa-miR-3153, hsa-miR-4533, hsa-miR-4451, hsa-miR-6740-3p, hsa-miR-181d-5p, hsa-miR-329-3p, hsa-miR-27a-3p, hsa-miR-656-3p, hsa-miR-20a-5p, hsa-miR-4668-5p, hsa-miR-6734-5p, hsa-miR-1296-5p, hsa-miR-335-5p, hsa-miR-513a-5p, hsa-miR-6837-3p, hsa-miR-5588-3p, hsa-miR-412-3p, hsa-miR-5584-5p, hsa-miR-8066, hsa-miR-6133,
hsa-miR-4650-3p, hsa-miR-7156-3p, hsa-miR-2467-5p, hsa-miR-335-3p, hsa-miR-558, hsa-miR-455-3p, hsa-miR-760, hsa-miR-4510, hsa-miR-5194, hsa-miR-3929, hsa-miR-362-3p, hsa-miR-5186, hsa-miR-3529-5p, hsa-miR-34a-5p, hsa-miR-20b-5p, hsa-miR-378a-3p, hsa-miR-1252-3p, hsa-miR-548aj-5p, hsa-miR-7844-5p, hsa-miR-6738-5p, hsa-miR-1304-5p, hsa-miR-144-3p, hsa-miR-1260b, hsa-miR-519d-3p, hsa-miR-4528,
hsa-miR-18a-3p, hsa-miR-4682, hsa-miR-3177-3p, hsa-miR-4735-5p, hsa-miR-106b-5p, hsa-miR-140-3p, hsa-miR-188-3p, hsa-miR-6129, hsa-miR-933, hsa-miR-186-5p, hsa-miR-4487, hsa-miR-218-5p, hsa-miR-363-5p
